intercalated disc (GO:0014704)
Mus musculus, miEAA, GO Annotations indirect mature

microRNAs (148):
- mmu-let-7b-5p
- mmu-miR-1187
- mmu-miR-1192
- mmu-miR-1197-3p
- mmu-miR-1198-5p
- mmu-miR-122-5p
- mmu-miR-124-3p
- mmu-miR-129-5p
- mmu-miR-136-5p
- mmu-miR-144-3p
- mmu-miR-145a-5p
- mmu-miR-146a-3p
- mmu-miR-146a-5p
- mmu-miR-149-5p
- mmu-miR-15a-5p
- mmu-miR-16-1-3p
- mmu-miR-17-5p
- mmu-miR-181a-5p
- mmu-miR-181b-5p
- mmu-miR-181c-5p
- mmu-miR-181d-5p
- mmu-miR-185-5p
- mmu-miR-188-5p
- mmu-miR-1897-5p
- mmu-miR-190a-5p
- mmu-miR-1931
- mmu-miR-1942
- mmu-miR-1943-5p
- mmu-miR-1954
- mmu-miR-199a-5p
- mmu-miR-19b-3p
- mmu-miR-1a-3p
- mmu-miR-1b-5p
- mmu-miR-200a-3p
- mmu-miR-200b-3p
- mmu-miR-200c-3p
- mmu-miR-203-5p
- mmu-miR-204-5p
- mmu-miR-206-3p
- mmu-miR-211-5p
- mmu-miR-2136
- mmu-miR-216a-5p
- mmu-miR-216b-5p
- mmu-miR-218-5p
- mmu-miR-222-3p
- mmu-miR-223-3p
- mmu-miR-24-3p
- mmu-miR-26a-5p
- mmu-miR-297a-5p
- mmu-miR-297b-3p
- mmu-miR-301b-3p
- mmu-miR-3065-5p
- mmu-miR-3067-5p
- mmu-miR-3071-5p
- mmu-miR-3086-3p
- mmu-miR-3095-5p
- mmu-miR-30e-5p
- mmu-miR-323-3p
- mmu-miR-324-3p
- mmu-miR-329-3p
- mmu-miR-33-5p
- mmu-miR-335-3p
- mmu-miR-338-5p
- mmu-miR-340-5p
- mmu-miR-343
- mmu-miR-344d-3p
- mmu-miR-344e-3p
- mmu-miR-3473a
- mmu-miR-3473c
- mmu-miR-34a-5p
- mmu-miR-34b-5p
- mmu-miR-34c-5p
- mmu-miR-3572-3p
- mmu-miR-362-3p
- mmu-miR-362-5p
- mmu-miR-377-3p
- mmu-miR-384-3p
- mmu-miR-410-3p
- mmu-miR-425-5p
- mmu-miR-429-3p
- mmu-miR-434-3p
- mmu-miR-450b-5p
- mmu-miR-452-5p
- mmu-miR-463-5p
- mmu-miR-466a-3p
- mmu-miR-466a-5p
- mmu-miR-466b-3p
- mmu-miR-466c-3p
- mmu-miR-466d-3p
- mmu-miR-466d-5p
- mmu-miR-466e-3p
- mmu-miR-466e-5p
- mmu-miR-466f-3p
- mmu-miR-466f-5p
- mmu-miR-466h-5p
- mmu-miR-466i-3p
- mmu-miR-466i-5p
- mmu-miR-466j
- mmu-miR-466k
- mmu-miR-466l-3p
- mmu-miR-466l-5p
- mmu-miR-466m-5p
- mmu-miR-466n-3p
- mmu-miR-466n-5p
- mmu-miR-466p-3p
- mmu-miR-466p-5p
- mmu-miR-466q
- mmu-miR-467f
- mmu-miR-467g
- mmu-miR-488-3p
- mmu-miR-495-3p
- mmu-miR-503-3p
- mmu-miR-5104
- mmu-miR-511-3p
- mmu-miR-5123
- mmu-miR-541-5p
- mmu-miR-592-5p
- mmu-miR-664-3p
- mmu-miR-669a-5p
- mmu-miR-669b-5p
- mmu-miR-669c-3p
- mmu-miR-669e-3p
- mmu-miR-669f-3p
- mmu-miR-669f-5p
- mmu-miR-669g
- mmu-miR-669l-5p
- mmu-miR-669m-3p
- mmu-miR-669m-5p
- mmu-miR-669n
- mmu-miR-669p-5p
- mmu-miR-672-3p
- mmu-miR-680
- mmu-miR-690
- mmu-miR-692
- mmu-miR-693-3p
- mmu-miR-694
- mmu-miR-712-5p
- mmu-miR-7212-3p
- mmu-miR-741-3p
- mmu-miR-758-3p
- mmu-miR-764-5p
- mmu-miR-7a-5p
- mmu-miR-7b-5p
- mmu-miR-8118
- mmu-miR-873a-5p
- mmu-miR-882
- mmu-miR-883b-5p
- mmu-miR-9-5p
